autosomal recessive nonsyndromic deafness 101
Xenopus laevis, Alliance of Genome Resources disease annotations

An autosomal recessive nonsyndromic deafness that has material basis in mutation in the GRXCR2 gene on chromosome 5q32.

Identifier: DOID:0110462
Synonyms: autosomal recessive deafness 101; AUTOSOMAL RECESSIVE NONSYNDROMIC HEARING LOSS 101; DEAFNESS, AUTOSOMAL RECESSIVE 101; DFNB101; GRXCR2-related condition
Parent terms: is a autosomal recessive nonsyndromic deafness
Evidence codes: IEA electronic annotation

Associated genes (2):
- grxcr2.L (glutaredoxin, cysteine rich 2 L homeolog): implicated via orthology, IEA based on GRXCR2 (Hsa)
- grxcr2.S (glutaredoxin, cysteine rich 2 S homeolog): implicated via orthology, IEA based on GRXCR2 (Hsa)
